t-UTP complex
Saccharomyces cerevisiae S288C, Gene Ontology annotations

A protein complex that forms a subcomplex of the 90S preribosome and is required for the subsequent assembly of the rest of the preribosome. In S. cerevisiae, it is composed of Utp5p, Utp4p, Nan1p, Utp8p, Utp9p, Utp10 and Utp15p.

Identifier: GO:0034455
Synonyms: Nan1p-containing subcomplex of 90S preribosome
Parent terms: is a nuclear protein-containing complex; part of nucleolus
Aspect: cellular component
Evidence codes: IBA biological aspect of ancestor; IDA direct assay; IPI physical interaction

Genes annotated directly (7):
- NAN1 (Nan1p): part of, IDA PMID:17515605; IPI PMID:25501974
- UTP10 (snoRNA-binding rRNA-processing protein UTP10): part of, IDA PMID:17515605; IPI PMID:25501974
- UTP15 (snoRNA-binding rRNA-processing protein UTP15): part of, IDA PMID:17515605; IPI PMID:25501974
- UTP4 (small subunit rRNA maturation protein UTP4): part of, IDA PMID:17515605; IPI PMID:25501974; IBA
- UTP5 (Utp5p): part of, IDA PMID:17515605; IPI PMID:25501974
- UTP8 (Utp8p): part of, IDA PMID:17515605; IPI PMID:25501974
- UTP9 (Utp9p): part of, IDA PMID:17515605; IPI PMID:25501974
